Set: PDHB
Species: Homo sapiens
Database: Harmonizome dataset Pathway Commons Protein-Protein Interactions
Description: pyruvate dehydrogenase (lipoamide) beta. The pyruvate dehydrogenase (PDH) complex is a nuclear-encoded mitochondrial multienzyme complex that catalyzes the overall conversion of pyruvate to acetyl-CoA and carbon dioxide, and provides the primary link between glycolysis and the tricarboxylic acid (TCA) cycle. The PDH complex is composed of multiple copies of three enzymatic components: pyruvate dehydrogenase (E1), dihydrolipoamide acetyltransferase (E2) and lipoamide dehydrogenase (E3). The E1 enzyme is a heterotetramer of two alpha and two beta subunits. This gene encodes the E1 beta subunit. Mutations in this gene are associated with pyruvate dehydrogenase E1-beta deficiency. Alternatively spliced transcript variants have been found for this gene. [provided by RefSeq, Mar 2012] (NCBI Entrez Gene Database, 5162)
Link: http://www.ncbi.nlm.nih.gov/gene/5162
Set type: interacting protein
Association: protein-protein associations from low-throughput or high-throughput protein-protein interaction data
Measurement: association by data aggregation

Genes (1192):
AAK1, AARS1, ABCD1, ABCF1, ACACA, ACLY, ACOT13, ACOT8, ACOX1, ACTA2, ACTB, ACTBL2, ACTG1, ACTG2, ACTL6A, ACTN1, ACTN2, ACTN3, ACTN4, ACTR3, ADK, ADRB2, AFDN, AFG3L2, AGPAT5,
AGRN, AGXT2, AHCY, AHNAK, AHSA1, AIFM1, AIMP1, AIMP2, AKR1C1, ALAD, ALB, ALDH18A1, ALDH1B1, ALDH1L2, ALDH2, ALDH3A2, ALDOA, ALYREF, AMPD1, ANAPC1, ANP32B, ANXA1, ANXA2, ANXA7, AP1B1,
AP2A1, AP2A2, AP2B1, AP2M1, AP3B1, APEH, APOB, APOBEC3C, ARF6, ARG1, ARHGAP4, ARHGEF1, ARHGEF2, ARHGEF7, ARL2, ARPC3, ARPC4, ATAD1, ATAD3A, ATAD3C, ATG3, ATG4B, ATG7, ATL3, ATP1A1,
ATP1A2, ATP1A3, ATP1A4, ATP2A1, ATP2A2, ATP2A3, ATP2B1, ATP2B2, ATP2B3, ATP2B4, ATP4A, ATP5F1A, ATP5F1B, ATP5F1C, ATP6V1A, ATP6V1B2, ATP6V1H, ATXN10, AURKA, AURKB, AZI2, BABAM2, BAG2, BAG4, BAG6,
BCAP31, BCAS2, BCKDHA, BMP2K, BRF2, BRIX1, BROX, BUB3, BZW2, C18orf32, C1QBP, C8orf33, CACYBP, CAD, CALCOCO2, CALR, CAMK2D, CAMK2G, CAMKK2, CAND1, CANX, CAP1, CAPN2, CAPZA1, CAPZB,
CARD9, CARM1, CARS1, CAT, CBR3, CBS, CBX3, CCNT1, CCT2, CCT3, CCT4, CCT5, CCT6A, CCT7, CCT8, CDC37, CDC5L, CDK3, CDKN1A, CELF2, CFL1, CHD4, CHI3L1, CKAP4, CKAP5,
CKB, CLGN, CLIC2, CLIC5, CLNS1A, CLTB, CLTC, CLTCL1, CNN2, CNN3, CNOT1, CNOT10, CNOT11, CNOT3, COA6, COL8A1, COLGALT1, COMT, COPA, COPB1, COPB2, COPE, COPG1, COPG2, CORO1B,
CORO1C, CORO7, COXFA4, CPAP, CPNE1, CPSF1, CPSF6, CPSF7, CPT1A, CRABP1, CRABP2, CSDE1, CSE1L, CSNK2A1, CSNK2B, CSTA, CSTB, CSTF3, CTPS1, CTPS2, CTSA, CUL3, CUL4A, CUL4B, CUL9,
CYFIP1, CYFIP2, CYRIA, CYRIB, DAB2, DAP3, DARS1, DAZAP1, DCD, DCTN2, DDB1, DDOST, DDR1, DDX1, DDX17, DDX18, DDX21, DDX24, DDX27, DDX3X, DDX41, DDX47, DDX5, DDX6, DGAT2L7P,
DHCR24, DHCR7, DHX15, DHX30, DHX57, DHX9, DIAPH1, DIMT1, DKC1, DLAT, DLD, DLST, DNAAF4, DNAJA1, DNAJA2, DNAJB1, DNAJC10, DNAJC9, DNM1, DNM1L, DNM2, DNM3, DOCK8, DOK1, DPYSL2,
DSC1, DSG1, DSP, DST, DUT, DYNC1H1, DYNC1I2, DYNC1LI1, DYNC1LI2, DYNLL1, DYRK2, ECPAS, ECT2, EEA1, EEF1A1, EEF1A2, EEF1B2, EEF1D, EEF1G, EEF2, EFTUD2, EGFR, EIF2S3, EIF3A, EIF3B,
EIF3C, EIF3D, EIF3E, EIF3F, EIF3H, EIF3I, EIF3K, EIF3L, EIF4A1, EIF4A2, EIF4G1, EIF4G3, EIF4H, EIF5, EIF5A, EIF5B, EIF6, ELAVL1, ELMO2, EMG1, ENO1, ENO2, EPB41, EPN1, EPPK1,
EPRS1, EPS15, ERGIC3, ERLIN1, ERLIN2, ESYT1, ESYT2, EWSR1, EXOC5, EXOSC1, EXOSC10, EXOSC2, EXOSC4, EXOSC9, FAF2, FAM91A1, FAR1, FARSB, FASN, FAU, FBL, FBXO6, FCER1A, FDFT1, FEN1,
FER, FERMT3, FKBP8, FLCN, FLG, FLG2, FLNA, FLNB, FLNC, FLOT1, FLOT2, FN1, FNIP1, FOXK1, FOXK2, FSCN1, FTSJ3, FUS, FYCO1, G3BP1, G6PD, GABARAP, GABARAPL2, GAK, GALE,
GALK1, GANAB, GAPDH, GAR1, GARS1, GART, GCN1, GDI2, GEMIN5, GFAP, GFPT1, GFPT2, GGH, GH1, GLA, GLO1, GLRX3, GLUD1, GMPPA, GMPS, GNA12, GNA13, GNAI2, GNAI3, GNAL,
GNAO1, GNAS, GNAT3, GNB2, GNL3, GOLGA2, GOLGB1, GPC4, GPC6, GPI, GPRC5A, GRB7, GRK2, GRK3, GRSF1, GRWD1, GSK3A, GSK3B, GSTK1, GSTO1, GSTP1, GTF2I, GTPBP4, H1-0, H1-1,
H1-10, H1-2, H1-5, H2AC1, H2AC4, H2AZ2, H2BC11, H2BC12L, H2BC13, H2BC21, H4C6, HACD3, HADHA, HADHB, HARS1, HAT1, HDAC1, HDAC6, HEATR3, HEBP1, HERC2, HLA-B, HMGA1, HMGB1, HMGB2,
HNRNPA0, HNRNPA1, HNRNPA2B1, HNRNPA3, HNRNPAB, HNRNPC, HNRNPCL1, HNRNPD, HNRNPDL, HNRNPF, HNRNPH1, HNRNPH2, HNRNPH3, HNRNPK, HNRNPL, HNRNPM, HNRNPR, HNRNPU, HNRNPUL1, HNRNPUL2, HP1BP3, HPRT1, HRNR, HSD17B10, HSD17B4,
HSDL2, HSP90AA1, HSP90AA2P, HSP90AA4P, HSP90AB1, HSP90AB2P, HSP90AB4P, HSP90B1, HSPA1B, HSPA1L, HSPA4, HSPA4L, HSPA5, HSPA6, HSPA7, HSPA8, HSPA9, HSPB1, HSPD1, HSPE1, HSPG2, HSPH1, HTATSF1, HUWE1, IARS1,
IDH1, IDH2, IDI1, IDS, IGF2BP1, IGF2BP2, IGF2BP3, IGF2R, IKBIP, IKBKB, IKBKE, IKBKG, ILF2, ILF3, ILK, ILKAP, IMMT, IMPDH2, IPO4, IPO5, IPO7, IPO8, IPO9, IQGAP1, IQSEC1,
ITGA4, ITGA5, ITGAV, ITGB1, ITGB2, ITGB4, JUP, KANK2, KARS1, KBTBD6, KCNH2, KCTD12, KEAP1, KHSRP, KIDINS220, KIF5A, KIF5B, KIF5C, KLB, KLC1, KLHL12, KPNA2, KPNB1, KRT1, KRT10,
KRT13, KRT14, KRT15, KRT16, KRT17, KRT18, KRT19, KRT2, KRT24, KRT31, KRT5, KRT6A, KRT6B, KRT6C, KRT7, KRT71, KRT73, KRT75, KRT76, KRT77, KRT78, KRT8, KRT80, KRT9, KTN1,
KYAT3, LANCL1, LARP1, LARS1, LASP1, LCP1, LDHA, LDHB, LGALS1, LGALS3BP, LGMN, LLGL1, LMAN2, LMNA, LPCAT1, LPCAT2, LRBA, LRPPRC, LRRC47, LRRC59, LRRC8C, LSM12, LSM2, LUC7L2, LYAR,
M6PR, MACF1, MAP1A, MAP1B, MAP1LC3B, MAP1S, MAP3K11, MAP4, MAPK1, MAPK14, MAPK8, MAPRE1, MARK1, MARK2, MARK3, MARK4, MARS1, MATR3, MCC, MCM2, MCM3, MCM4, MCM6, MDC1, MDH2,
MDM2, MDN1, MELK, MET, MIF, MMP2, MOGS, MOV10, MPC1, MPC2, MPP1, MPP2, MRE11, MRPL13, MRPS23, MRPS28, MRPS34, MRPS6, MRTO4, MSH2, MSH6, MSN, MTA2, MTHFD1, MTREX,
MVP, MYBBP1A, MYH10, MYH9, MYL12B, MYL4, MYL6, MYO1E, MYO1F, NAA15, NACA, NAP1L1, NAPA, NAPG, NARS1, NAT10, NCAPG, NCBP1, NCKAP1L, NCOA7, NCSTN, NDUFA2, NDUFA5, NDUFA9, NDUFS1,
NDUFS3, NDUFV2, NECAP2, NEDD4, NEK9, NFKB1, NHP2, NIBAN1, NIP7, NIPSNAP1, NIPSNAP2, NKRF, NOMO1, NONO, NOP2, NOP58, NPM1, NQO2, NRDC, NRF1, NSF, NSMAF, NSUN2, NUCLEOLIN, NUDT1,
NUDT16L1, NUDT21, NUMA1, NUP155, NUP205, NUP210, NUP88, NXF1, OGDH, OGDHL, OLA1, OPLAH, OTULINL, PA2G4, PABPC1, PABPC3, PABPC4, PAFAH1B2, PAICS, PCBD1, PCBP1, PCBP2, PCMT1, PCNA, PCYT2,
PDAP1, PDCD10, PDCD5, PDCD6, PDCD6IP, PDHA1, PDHA2, PDHX, PDIA6, PDK1, PDK2, PDK3, PDK4, PDLIM5, PDP1, PDP2, PDPK1, PDPR, PDXK, PEF1, PELP1, PFDN1, PFKL, PFKP, PFN1,
PGAM5, PGK1, PHB1, PHB2, PHGDH, PI4KA, PICALM, PIM1, PKM, PKN1, PKN2, PLAA, PLEC, PLIN3, PLOD1, PLRG1, PLS1, PLS3, POFUT2, POLD1, POLR1A, POLR1C, POLR2C, PPA1, PPA2,
PPARD, PPIA, PPID, PPP1CA, PPP1CB, PPP1CC, PPP2CA, PPP2CB, PPP2R1A, PPP2R2A, PPP2R2B, PPT1, PRDX1, PRDX2, PRDX3, PRDX4, PRDX6, PRH2, PRKAA1, PRKAA2, PRKAB1, PRKAB2, PRKACA, PRKACB, PRKAG1,
PRKAG2, PRKCA, PRKCB, PRKCD, PRKCI, PRKCZ, PRKDC, PRMT1, PRMT5, PRPF19, PRPF4, PRPF6, PRPF8, PRPS2, PRR4, PSMA2, PSMA5, PSMA6, PSMA7, PSMB1, PSMB2, PSMB3, PSMB5, PSMC1, PSMC2,
PSMC3, PSMC4, PSMC5, PSMC6, PSMD1, PSMD11, PSMD12, PSMD13, PSMD14, PSMD2, PSMD3, PSMD6, PSMD7, PSME3, PSMG1, PSMG2, PTBP1, PTGES3, PTK2B, PUF60, PWP1, QARS, QKI, RAB10, RAB11B,
RAB35, RAB3GAP2, RAB5C, RAB7A, RAC1, RACK1, RAD50, RAE1, RALY, RANBP2, RANBP6, RANGAP1, RAP1B, RAP2B, RARS1, RASSF5, RBBP4, RBBP7, RBM12, RBM14, RBM28, RBM39, RBMX, RBMXL2, RCBTB1,
RCC1, RCC2, RCN2, RFC5, RNF2, RNH1, RNMT, RNPEP, RO60, RPA1, RPA2, RPF2, RPL10, RPL10A, RPL10L, RPL11, RPL12, RPL13, RPL13A, RPL14, RPL15, RPL17, RPL18, RPL18A, RPL19,
RPL21, RPL22, RPL23, RPL23A, RPL24, RPL26L1, RPL27, RPL27A, RPL28, RPL29, RPL3, RPL30, RPL31, RPL35, RPL36, RPL37A, RPL38, RPL4, RPL5, RPL6, RPL7, RPL7A, RPL7L1, RPL8, RPLP0,
RPLP1, RPLP2, RPN1, RPN2, RPS10, RPS11, RPS12, RPS13, RPS14, RPS15, RPS15A, RPS16, RPS17, RPS18, RPS19, RPS2, RPS20, RPS23, RPS24, RPS25, RPS26, RPS27, RPS28, RPS3, RPS3A,
RPS4X, RPS5, RPS6, RPS6KA1, RPS6KA2, RPS6KA3, RPS6KA4, RPS6KA6, RPS7, RPS8, RPS9, RPSA, RPTN, RRAGB, RRBP1, RRM1, RRP1, RRS1, RSL1D1, RSU1, RTCB, RTRAF, RUVBL1, RUVBL2, RXRA,
SACK1H, SAFB, SAFB2, SAMHD1, SAR1A, SART3, SCAMP3, SCCPDH, SCFD2, SCRIB, SCYL1, SDHA, SDHB, SEC22B, SEC23A, SEC23B, SEC24A, SEC24B, SEC24C, SEC61B, SEC63, SEPTIN2, SEPTIN9, SERBP1, SERPINB12,
SERPINB8, SERPINH1, SET, SF1, SF3A1, SF3A3, SF3B1, SF3B2, SF3B3, SF3B4, SFPQ, SFXN3, SH3BP1, SHMT1, SIK2, SIK3, SIPA1, SLC16A1, SLC1A5, SLC25A1, SLC25A12, SLC25A13, SLC25A24, SLC25A3, SLC25A5,
SLC25A6, SLC3A2, SLC7A5, SLK, SMAP2, SMARCA4, SMARCB1, SMC2, SMC4, SMCHD1, SNAP23, SND1, SNRNP200, SNRNP40, SNRNP70, SNRPA, SNRPA1, SNRPB, SNRPB2, SNRPC, SNRPD1, SNRPD2, SNRPD3, SNRPE, SNRPG,
SNU13, SPR, SPTAN1, SPTBN1, SQOR, SQSTM1, SRI, SRP14, SRPRA, SRRM2, SRSF1, SRSF10, SRSF3, SRSF5, SRSF7, SRSF9, SSB, SSBP1, SSR4, ST13, STAT3, STAU1, STBD1, STIP1, STK10,
STK3, STK33, STK4, STOM, STON2, STX4, STXBP2, STXBP3, SUB1, SUMO2, SUMO3, SUN2, SUPT5H, SURF4, SYK, SYNCRIP, TAF15, TANK, TARS1, TBC1D15, TBK1, TCP1, TECR, TEFM, TEX10,
TFAM, TFG, TFRC, TGM2, TGM3, THOC2, THOC6, TIA1, TIAL1, TIMM50, TK1, TKT, TLN1, TMEM160, TMPO, TNIK, TNK1, TNK2, TNPO1, TNPO2, TNRC6B, TOP1, TP53BP1, TPI1, TPM3,
TPP1, TPR, TRA2A, TRAP1, TRIM21, TRIM28, TRIM63, TRIP13, TSC22D1, TSR1, TSR2, TTC9C, TTLL12, TTN, TUBA1B, TUBA1C, TUBA4A, TUBAL3, TUBB, TUBB1, TUBB2A, TUBB3, TUBB4A, TUBB4B, TUBB6,
TUBB8, TUFM, TXN, U2AF1, U2AF2, U2SURP, UBA1, UBA52, UBA7, UBC, UBE2L3, UBE2M, UBE2N, UBE3C, ULK3, UNC80, UPF1, UQCRC2, USP15, USP39, UTRN, VAPA, VARS1, VASP, VCL,
VCP, VDAC2, VIM, VPS26A, VPS28, VPS35, WASHC5, WBP2, WDFY3, WDR48, WDR77, WRAP73, XPNPEP3, XPO1, XPO4, XPO7, XPOT, XRCC4, XRCC5, XRCC6, XRN2, YAE1, YBX1, YBX3, YES1,
YTHDC2, YTHDF2, YWHAB, YWHAE, YWHAG, YWHAH, YWHAQ, YWHAZ, ZC3H4, ZC3HAV1L, ZMPSTE24, ZNF207, ZNF326, ZNF510, ZW10, ZWILCH, ZYX
